giant axonal neuropathy 2
Homo sapiens, Rat Genome Database disease ontology annotations

An axonal neuopathy that is characterized by distal sensory impairment, lower extremity muscle weakness and atrophy, and giant axonal swelling with neurofilament accumulation, and has material basis in autosomal dominant inheritance of heterozygous mutation in the DDB1- and CUL4-associated factor 8 (DCAF8) gene on chromosome 1q23.

Identifier: DOID:0090069
Synonyms: DCAF8-related condition; GAN2; giant axonal neuropathy 2, autosomal dominant; giant axonal neuropathy, autosomal dominant
Parent terms: is a autosomal dominant disease; is a Giant Axonal Neuropathy
Evidence codes: EXP inferred from experiment; IAGP association of genotype and phenotype

Genes annotated directly (1):
- DCAF8 (DDB1 and CUL4 associated factor 8): EXP from CTD; IAGP from ClinVar; IAGP from OMIM; 1 more
